GO term: glycolipid floppase activity
Species: Gallus gallus
Database: Gene Ontology annotations
Description: Catalysis of the movement of a glycolipid from the cytosolic to the exoplasmic leaflet of a membrane, using energy from the hydrolysis of ATP.
Identifier: GO:0034202
Synonyms: glycolipid floppase activity (cytosolic to exoplasmic leaflet)
Parent terms: is a floppase activity
Aspect: molecular function
Evidence codes: IEA electronic annotation

Genes annotated directly (1):
- RFT1 (RFT1 homolog): enables, IEA
